Organism: Homo sapiens
Source: MSigDB 2026.2.Hs, Human Phenotype Ontology

Members (55):
HSD3B2 ZRSR2 KCNJ11 COX10 APC2 CIC GCK KCNQ1 TBX19 NOS3 PROP1 HADH PRKAG2 HTRA2 FBP1 GYS2 BLK YARS1 SLC25A20 EBP CYP11A1 KCNQ1OT1 HNF1A KLF11 INS
IGF2 PDX1 PET100 HNF4A NSD1 CDKN1C NEUROD1 MADD PCK2 PAX4 MYT1L HERC1 KDM6A DBH WARS2 MSL3 DOT1L APPL1 AKT2 DNAJC19 OTX2 GFM2 CEL H19 SERAC1
MTOR ABCC8 PCK1 POLR1A CLPB

Gene list: HP_NEONATAL_HYPOGLYCEMIA
Neonatal hypoglycemia
Exact source: HP:0001998
